Organism: Homo sapiens
Source: Enrichr library Rummagene signatures
Set type: gene sets mined from supplementary tables of open-access papers
Resource: https://rummagene.com/

Labelled up (39):
- ARSA (arylsulfatase A)
- CLDN15 (claudin 15)
- SMIM3 (small integral membrane protein 3)
- SMAD7 (SMAD family member 7)
- GAS2L1 (growth arrest specific 2 like 1)
- ADAMTS13 (ADAM metallopeptidase with thrombospondin type 1 motif 13)
- TM9SF1 (transmembrane 9 superfamily member 1)
- EMP2 (epithelial membrane protein 2)
- CHCHD5 (coiled-coil-helix-coiled-coil-helix domain containing 5)
- PTPRG (protein tyrosine phosphatase receptor type G)
- ADAM8 (ADAM metallopeptidase domain 8)
- APOE (apolipoprotein E)
- ZNF703 (zinc finger protein 703)
- LSR (lipolysis stimulated lipoprotein receptor)
- S100A4 (S100 calcium binding protein A4)
- ZNF696 (zinc finger protein 696)
- PSTPIP1 (proline-serine-threonine phosphatase interacting protein 1)
- SECTM1 (secreted and transmembrane 1)
- TGFBI (transforming growth factor beta induced)
- A1BG (alpha-1-B glycoprotein)
- DPYD (dihydropyrimidine dehydrogenase)
- ACD (ACD shelterin complex subunit and telomerase recruitment factor)
- FBRSL1 (fibrosin like 1)
- TTYH3 (tweety family member 3)
- PHETA1 (PH domain containing endocytic trafficking adaptor 1)
- STEAP3 (STEAP3 metalloreductase)
- IL15 (interleukin 15)
- TSHZ3 (teashirt zinc finger homeobox 3)
- PLXNC1 (plexin C1)
- CD44 (CD44 molecule (IN blood group))
- FOXP1 (forkhead box P1)
- KCNJ5 (potassium inwardly rectifying channel subfamily J member 5)
- CBX6 (chromobox 6)
- ULK3 (unc-51 like kinase 3)
- SLC38A7 (solute carrier family 38 member 7)
- ATOH8 (atonal bHLH transcription factor 8)
- RUNX3 (RUNX family transcription factor 3)
- GYPC (glycophorin C (Gerbich blood group))
- RFX2 (regulatory factor X2)

Set: PMC10121712-41467 2023 37437 MOESM21 ESM.xlsx-HAM-Up
Study: PMC10121712
